# YMB-1

Organism: Homo sapiens
Source: Harmonizome dataset Klijn et al., Nat. Biotechnol., 2015 Cell Line Gene Expression Profiles
Set type: cell line
Association: gene-cell line associations by differential expression of gene across cell lines
Measurement: gene expression by RNA-seq

Human breast cancer cell line; established from a 55 year-old human female. (BRENDA Tissue and Enzyme Source Ontology, BTO_0002404)

High expression (1465):
LPCAT3, TMEM86A, DCST1, GREP1, SLC25A1, NEIL1, FER1L5, TRIM11, LOC100653061, SLC39A11, PSKH1, ANKRD34A, CHP1, LOC100505666, CORO1B, NAIP, CLMN, SSPN, SMA4, PDXDC1, HEXD, COG4, SREBF1, PCP2, ARID4B,
FCSK, OLMALINC, C9orf163, RUSC1, FA2H, LOC441124, GUCD1, TMEM183A, TOP6BL, ABCA12, ZBTB7B, IL17RE, SERHL2, KREMEN2, FBXL8, HSF4, PIAS3, PLPP5, IL17RC, MRPL55, CREB3L4, GRINA, TMCO4, PXMP4, TRIM3,
PAQR4, ESRP2, ADAM15, RRP7BP, PEX11A, GOLGA4, EXOC8, CMTM4, DCST2, GUK1, GUSBP15, EGF, ARFIP2, LRRC45, ZNF687, SEC16A, ASH1L, LINC00265, IARS2, CRAT, PBX1, CD46, ARF1, SHOC2, RAB3D,
KICS2, EIF2AK1, S100A14, POLL, SPTLC2, VAC14, SSH3, PRR14L, FASN, EFNA3, MIR4701, C1orf35, GPATCH2, CLN3, MTMR3, ANO1, RABEP2, LRBA, TOMM20, ATN1, CDC42SE1, HID1, MTR, TCEA3, MIR555,
LOC100130987, MAN1A2, WDR44, AP1G2, CDK5RAP3, KIFC2, SPG11, ABCA3, TMEM134, MST1P2, TM7SF2, ADGRV1, FOXH1, HDLBP, ZC3H11A, PDCD4, SLC9A5, LOC100507520, NFATC3, JPT2, UBR1, SELENBP1, SMG7, PI4KB, NPDC1,
BROX, PGAM2, P4HTM, GGCT, ADCY6, WDR26, SLC29A2, SLC25A18, LRRC37A3, SFI1, LOC100132731, TMEM184A, BAHD1, COG2, ZFYVE19, UVSSA, SCD, CCDC149, CCDC159, TMEM132A, ZBED6, NECAB3, DCXR, SERHL, KCTD3,
KAZALD1, MIR4695, PDPK1, ADPRHL1, ZBTB41, ST6GALNAC2, RNASEL, MIR3615, TMEM175, EPHA10, FDPS, RGL2, CANT1, PHKB, VAMP1, KATNAL2, AP1B1, KIAA0319L, ABCB9, REEP5, LRRC75B, RAB3GAP2, LOC100506354, FGFR4, SLC24A1,
TMEM254-AS1, DUS2, PNPO, GFPT1, MIR3620, TNRC6C, INPP5J, DNAJA4, ACBD3, RPS6KB2, ODR4, ANKRD13D, TM9SF3, HCN3, AKT1, ZBTB42, IDUA, PADI2, SMPD3, LRRC23, SCYL3, MPHOSPH6, LOC155060, DNAJC17, ALDH3B2,
CSAD, IMPACT, LINC01176, TEX19, MUC1, GABBR1, DENND1B, KDM2A, LDAF1, CFAP53, PIP5K1A, INTS3, CAMSAP3, IRX5, ROGDI, VPS41, STX6, PPP2R5A, SLC2A11, SCAMP4, PER2, TMEM254, SLC16A13, LRSAM1, NVL,
CYFIP1, LOC100130093, ECH1, SLC50A1, EDC4, RHPN1, CIRBP, VAC14-AS1, D2HGDH, SHTN1, LOC100289495, SPSB3, GGPS1, ZNF396, MIR4680, PELI3, LGALS8, SNRPGP15, CLSTN3, ZNF384, RCOR3, PSMD4, SPOPL, PRODH, YBX2,
HPX, ACP2, ALDH6A1, MTX1, GPR157, CCT6B, ALDH4A1, EIF4ENIF1, MYO5B, NPB, ATP6V0D1, OSBPL7, AGAP2, EPN3, ZNF213, TTC39C, ABCC11, RELCH, CCDC57, JMJD4, ALG10B, NME3, SLC35D4, C1orf56, ARHGAP39,
MPP3, HACL2, PCAT6, RBM6, CPNE3, EME2, SYT12, PAFAH2, JTB, ELMOD3, SLC7A6, FAM120C, CHKA, ZNF467, ADAMTS13, MIA3, TOM1L1, ANGEL2, CYB561, SCRN2, PDXDC2P, C2orf72, CARD14, DCP1B, RASGRF1,
DHTKD1, PPP1R3D, FAM20B, ABCC6, TP53INP2, CABIN1, PLXNA3, RAB26, SRRM2, ZNF692, KLRA1P, GBF1, ASCC2, LOC113230, TSPAN31, ARID3C, CRACR2B, MMP25, RAD9A, CDH1, AIP, ADIPOR1, PPIL2, MON2, SETD7,
AVL9, NRBP2, H2BC18, GRHL1, GOLGB1, KLHL22, ESPN, TBC1D30, DGCR6, IGSF3, PILRB, GRIN1, GALNT6, DAP3, STPG3-AS1, CSNK1D, SNX27, IBA57, RBM5-AS1, VTI1A, NR1H3, EIF4EBP2, EIF3A, DLG3, MKNK2,
PEX11B, TRPS1, EMP2, ADAR, PI4KA, WDR73, PFKFB1, NHERF1, SH2B1, BNIPL, VPS13D, ZNF839, SLC26A11, MAFG-AS1, FAM219B, PIK3R2, RAB1B, CEL, ZFC3H1, CCDC6, KAT6B, KDELR2, LOC100507419, MGC15705, BHLHE41,
PLEKHF2, TMEM62, NOXA1, PPT1, LOC100652894, SULT1A1, ANO8, CLTC, MINDY1, SNX13, CCDC125, TOP3B, NECAP1, AARS1, LGALS8-AS1, FKBP4, EIF2D, CBX2, LTAP1, PKMYT1, LEO1, TPR, TMEM87A, RGS11, KAT6A,
DALRD3, AGAP2-AS1, PIGN, POLI, ATOSA, PRRC1, RBAK, EEF1AKMT3, TSTD1, TNRC18, GOLGA5, GPT, SLC25A29, BRF2, CYBC1, VPS13C, RGL3, PPIP5K1, SSPOP, CEP350, BAMBI, SMIM19, SYNE4, PRSS27, MGRN1,
SYNGR2, MYL5, SLC26A6, ZMIZ1, SLC7A6OS, MIR5047, ASAP3, IDH2, CPEB3, PPP1CA, CISH, DEGS1, HEMK1, CTTN, PPP1R16A, KLHDC9, OSBPL5, CCDC152, EIF3C, NUMA1, H2AC11, FH, C12orf57, GNB3, VMAC,
RGS9BP, ZNF236, NOL3, ERLIN2, SORD, STRA13, DDX59, SH3YL1, ZSWIM8-AS1, RAB11FIP1, RAB29, STPG3, RALGAPB, SNAP47, TUG1, TRIM46, ZKSCAN1, EXD3, PYCR1, MIR4742, LINC00482, IKBKB, ACLY, HEXIM2, NHERF2,
PROM2, TSPAN13, DDR1, TAF5L, NME4, PYGO2, ZSWIM8, C17orf58, XBP1, TMEM205, SELENOP, EEF1A2, TSC22D3, PHKA2, LZTR1, CCDC183, AVIL, NSD3, ANTKMT, BCL3, REEP6, GOLGA2, MIR4691, ZNF12, ACTL10,
FAM86C2P, GUSBP2, ARL8A, BBIP1, LOC100507373, LRRC24, SGSM3, MAPK15, CERS2, RUSC1-AS1, SUCO, MARCHF9, PRR15L, GK5, C15orf62, NICN1, ATP8B1, EFNA4, LOC100505549, CYP27B1, ENGASE, N4BP3, SUFU, FOXJ2, FOXP3,
SERINC4, TMEM225B, COPS7A, CIAO3, TMEM150A, FBXW2, MLF2, CACNB4, SRRM2-AS1, SAMD10, RAC3, MCCC2, KDM5B, PIGQ, ERMARD, ANKRD9, RANBP10, RBAK-RBAKDN, LRRC14, MYO5C, SLC16A14, UNC93B1, KIAA0232, FBXO24, MAGI2,
SCRN1, CCDC183-AS1, SLC26A1, RELL2, TJP3, RAB27B, SETMAR, ARFGEF1, FBXO28, GATAD2B, TMEM198B, NUCKS1, GLUD2, EDEM3, KMT5B, NUP133, MORC4, ZCCHC2, CNNM4, NDUFA10, TOR1AIP2, OSR2, GRK2, LINC00674, SOX13,
PHF8, GGT1, ERGIC1, PLEKHG6, LYSMD1, TESK1, CPT1A, LOC100505942, TRMT1L, SPTBN2, WBP1, RHBDD3, ARRDC1, BBS1, ATP2C2, ZNF609, NBEAL2, PDZD2, FYCO1, MST1, DNAH10, POLD4, LOC391322, MTERF4, DUSP8,
IQCH, OAT, ZNF862, SNHG16, PPP6R3, RPS15, PHB2, ELAPOR1, MAPK1, HIBADH, FRS2, DHRS12, LLGL2, GPD1L, APOOL, OPN3, NOTCH2NLA, COX15, ATP2A3, ACACA, CEP126, KMT5C, LEMD3, PKLR, NMRAL1,
RASD2, BOLA1, TIMM10B, TBX6, CALCOCO2, ZNF24, LOC692247, RAB4A, LARGE1, CASZ1, SYCP2, FMO5, ETFDH, SPINT1, RBL2, SLAIN2, CCDC126, PAQR6, FBRS, PPP1R37, PSMG3-AS1, ZNF500, SGPL1, CPE, PLCH1,
YIPF6, COG7, LDLRAD1, ANK3, PLPBP, ADGRL1, TGFB3, CNOT2, GNPAT, SMARCD2, TSPAN9, COMTD1, SRPK3, OXLD1, C1orf198, SLC39A6, NPEPPS, DARS2, STX17-AS1, SCAP, RHBDF1, SRGAP1, RNASE4, MIR2277, DNAJC27-AS1,
PRMT7, PDCD4-AS1, CFD, LDHD, LIMK2, SPSB2, FHIP2A, MVD, SRD5A3, NR2F1, NFATC4, PATZ1, ABCC5, TMEM8B, KMO, CYB561D2, TOB1, NDUFS8, WDR7, DNASE1, IL17RA, PPP1R3F, STX17, KCTD13, PEX6,
BLVRB, HMGXB4, VPS13B, ARHGEF37, CCDC47, LENG8, PIGO, ZNF497, POLM, CERCAM, HIF1AN, APH1B, TMEM63B, NANOS1, LMTK3, HSBP1L1, KCNE2, AKR7A3, TMEM25, SLC33A2, SPECC1L, MANBA, ERI2, ACOT1, PPP1R15B,
ATG16L1, LMNTD2, ZNF436, KCTD18, POGZ, R3HDM2, SETDB1, MIR4761, GATA3, IBTK, ACOX1, RAPH1, SLC23A3, AMH, IDE, POFUT3, CDR2L, TM9SF2, GRIP1, TTC3, ARNT, SP2, RAB11A, COX19, TNK1,
DHRS1, COG3, ACD, SYNGR1, LINC02878, RREB1, SLC4A8, LOC401320, TMEM135, SEMA3F, MIR4728, C9orf152, UBE2Q1, RNF123, CERS6, MIR4667, LENG9, ERBB2, DPY19L1P1, EEF1AKMT2, GABPB2, BBOF1, FAM47E, GAK, SLC49A3,
PARD6A, METTL25B, ALDOA, TFAP2A, TBC1D9B, TMC7, MTHFR, GRID2IP, ECHDC2, BPNT1, MIR4321, SLC30A9, BRAT1, THAP7, GNMT, LOC390937, AKAP1, H2AJ, RECQL5, ABLIM1, MFAP3L, ZNF710, SLC35A1, RMDN3, SF3B3,
TNKS2-DT, FTCDNL1, OS9, PLCH2, BDH1, CDC42EP4, TMEM121, YIPF1, ZNF652, TP53I11, CFAP410, CASTOR1, COP1, MTSS2, FBXO15, TRIP11, PMS2, CENPT, CNKSR1, RTL10, TBCD, DNAJC16, YY1AP1, FLYWCH2, MAGI3,
HHAT, SMIM14, PPFIA1, PBLD, ZDHHC1, XYLT2, TSEN54, B3GALT4, ACHE, TAOK2, RNF208, LOC100652925, ELL3, TARS2, RHPN1-AS1, SNAP29, FOXK2, RHBDL3, KITLG, IP6K2, COMT, KIAA0513, RMND5B, DECR2, FEM1B,
STN1, DICER1-AS1, FHIP1A, MIR3064, SPPL2A, GOLGA7, ZNF385A, PDK3, CBX4, ALAD, PHF20, SLC25A23, CDC42BPA, SYAP1, TSLIG3C, TMEM191A, CCDC120, PHKA2-AS1, BAIAP2, PPDPF, SLC46A3, CD164, RHOV, HEATR1, DENND4B,
FAN1, STOX1, PRXL2A, MYLK3, FRAT1, P4HB, CATSPERG, TRIM45, SLC44A4, MAPK11, GSR, B4GALNT3, ULK3, ABHD11, CYB5A, MYLIP, RAB13, CCNG2, LOC100288798, SP6, PRICKLE3, GARNL3, MAGIX, CACNB3, MRTFB,
C2orf81, WDR31, CRNDE, GASK1B, FHIP2B, TADA2B, SECISBP2L, LOC646471, ANG, ZNF747, SMARCA2, EOLA1-DT, TBC1D9, AP5Z1, BCL2L2, ARL1, HACD3, GPR107, ANKRD31, RFX5, CYP2R1, ACAP3, ERMP1, TGFBR3L, RAB3IP,
PLXNB1, PCMTD1, PCYT2, IQCE, HOOK2, NOA1, PPP1R3B, TMBIM6, SGSH, PRUNE1, APOL4, OPLAH, NPTN, KATNIP, ZBTB45, CHDH, KMT2C, PMVK, ZSCAN29, ANO10, ATP8A1, IGHMBP2, ENKD1, ZNF827, RC3H1,
OAZ3, RPS27, TMC4, SLC75A1, LHX4-AS1, ZNF524, CLK3, TMED3, LOC100506207, SLC39A1, SETD3, PRKAB2, USP54, THBS3, MARCHF2, COX18, TLE2, SCIMP, DYM, ARMCX3, ATP6AP1, ERVK13-1, TAFAZZIN, ANKS1B, ASH2L,
UBAP2L, DGKD, MTMR4, EFNA1, SMIM22, TMEM268, SCAMP3, JMJD7-PLA2G4B, PLA2G4B, SLC35A2, CBX8, LOC145837, PRRC2C, GMPPB, SUMF1, ZNF629, FSAF1, NAA60, MAST3, SUSD6, EIF1AD, ZC3H6, RUSF1, VPS45, TMEM94,
FBXL18, TEX2, ZNF263, METTL23, PIPSL, DGKQ, C9orf43, CRTC2, ALG11, GALNT11, BLTP1, THAP6, RABGGTA, NAXD, TEX56P, AIFM3, CCDC78, TMEM116, CD302, CCDC186, EML5, MIR4639, NAV3, SMG1P5, RNPEPL1,
MZF1, SIDT1, AP1G1, EARS2, TEPSIN, RALGPS1, GSE1, TSC2, PHLDA3, NBPF10, DBNDD1, TNFRSF10C, HMG20B, MSL1, PRG4, WBP2, NECTIN4, HSD11B2, ISOC1, CCSER2, MDM2, CPLX1, MAPK3, SYT15, ZNF397,
PPP3CB, C20orf144, SEMA4A, PIK3R3, LINC02210, LASP1NB, TNKS2, BCAM, DBI, ZNF672, CHD2, SPMIP4, DENND10, SLC22A23, LPIN3, GPAT4, PIK3IP1, CEMP1, OCEL1, GNRHR2, TSNAX, WHAMM, EPS8L1, JMJD7, RNF103,
INTS2, ZNF688, DNASE1L2, MTERF2, PTK6, GOLGA1, P3H3, DNPEP, GRAMD1C, ACACB, COPG1, SLC5A2, DGKE, ING4, TBC1D17, LOC284600, TEX264, SCARNA12, VMO1, CMYA5, TULP3, TSNAXIP1, VIPR1, FLVCR1, ARMCX3-AS1,
NDST2, PRR5-ARHGAP8, LSM1, PAK4, SNORD18C, DCAF10, ABCB10, LYPLAL1, B3GALNT2, SCNN1D, ARB2A, CCNI, IQCH-AS1, KDM6B, CC2D2B, NFIB, NIPA1, BLTP2, SEC24B, KBTBD7, GGA3, XKR9, ZBTB7A, ASPSCR1, HSPA1L,
LYPD3, DLG5, CDS1, KLHL12, TBC1D24, SIPA1L3, USP8, BLVRA, RIMKLB, DGCR2, CIMAP1B, RAB15, SRGAP3, PAN2, ARV1, ICA1, NEK8, HERC2P2, ARHGEF16, MTUS1, SLC35E3, FECH, TECR, VPS4B, PTPN6,
CACNA2D2, CSPG5, NRIP2, SYT7, USP3-AS1, IL17RB, ZDHHC9, PCED1B, UEVLD, SNAPIN, NUDT17, VPS39, LARP4B, EXOC7, OCLM, LOC100506325, LPGAT1, CLGN, RAB21, PLEKHM1P1, UTP14C, CFAP126, DNAJB12, SLC38A10, PLEKHH3,
MBD6, CAMK2B, ETFA, SLC44A2, DENND2D, NPTXR, MYH11, POMT1, DND1, DOP1B, GP6, INMT-MINDY4, NSF, TBC1D12, CAB39L, DUS1L, TRAK2, MINDY4, CYB5R1, TTC13, UQCRC2, AFTPH, CRYBG1, ZFP90, AKR1A1,
ESS2, ARHGAP44, MPPE1, TATDN3, NIPAL3, TESMIN, IFT140, RBM5, CARNS1, LOC100133039, SDCCAG8, OGFOD3, TOR1AIP1, PRR14, FRAT2, TDRKH, PLPPR2, ARHGEF11, RHOB, FBF1, LOC728730, NUDCD3, RNPEP, PEX10, RPRD2,
S100A16, KDM5A, FAM174B, DLG2, LNX1, PHEX, DNAJB14, CNFN, LOC100128077, HGD, CLTCL1, INO80B-WBP1, SUN1, CNIH2, ATP6V1B1, TMEM87B, CACFD1, SLC20A2, PDCD6IP, MTM1, LOC728323, ITPKB, CC2D1A, NBPF14, ENTREP3,
SCAMP2, NOXO1, PSMB4, LHX4, TMC6, MIR4263, CRIPAK, LMF1, CPD, ARFGEF3, SUCLG2, ATP5F1A, SRP9, CCSAP, CACUL1, TTC8, PLEKHA8, ZNF296, DNAAF8, PTPRCAP, CLK2, SLC35E1, LRRC59, ARMH3, UQCR10,
LOC100131132, BRWD3, TIAL1, NEURL1B, CTSF, MPP7, CRIP1, EXO1, KIF21A, ATG16L2, KRABD3, PYROXD2, LINC00957, HEXIM1, ACSL3, DENND4C, PTGR3, FAM149B1, ARSD, ZNRF2, MTCL2, SLC25A44, AMDHD2, CYP2D6, ADIRF-AS1,
FMO4, RAB11FIP3, LOC100128653, LOC100130548, ABCC2, PHKA1, ABHD17A, AKAP8L, CPT2, PRH1-PRR4, TTC28-AS1, LOC100506114, HOMER1, HEATR4, WHAMMP3, ULK1, C1orf53, SLC35A3, GEMIN8, ADIRF, SEC23IP, NEBL, ELF3, HEATR5B, ST6GALNAC4,
NENF, TMED4, RAPGEF6, PHKG2, DDI2, STKLD1, SEPHS2, ABAT, RAB3A, SIDT2, PIGG, PITPNM3, STXBP2, SERF2, PDIK1L, HDHD5, ASH1L-AS1, KCNK6, HDAC6, PERM1, WDR45B, SAMD11, PGAP3, PCBD1, WDR90,
TBCK, LRCH4, CMAS, DTNB, TSFM, GFER, MAPT, LTO1, USO1, ZFYVE21, GSPT1, RAD52, QPRT, CRIP2, GPR160, SLC2A13, MFSD6, TBC1D10A, LRIG1, ZNF707, WBP1L, ZCWPW2, DCAF7, TAS1R3, BAZ2A,
DISP1, AKAP9, RNF170, LOC100507487, PLEKHA6, AMT, AKAP17A, UBE3B, OSBPL2, ASTN2, BCL6, CBY3, CD24, SCAND2P, SYDE2, ALDH9A1, ZNF517, FLJ21408, WWC3, ATG4B, RCAN3, WAPL, SPIDR, COQ7, DNHD1,
SPATA2L, FLJ37035, MARVELD3, CENPF, GAS2L1, TBK1, GALNT7, CCDC24, CEBPA, PUS10, TMEM219, COG1, PI4KAP1, LAMB2, WDFY3, MXD4, SHARPIN, EPB41L4B, ROCK1P1, SEMA3F-AS1, FAM234B, NEK2, GCHFR, NRN1L, UBE2D4,
LOC100506985, SARAF, LOC100652768, ENO4, NME6, LOC100129484, TBC1D8B, NIPSNAP1, AP1M2, TXNRD2, PGAP2, TRIM37, STUB1, AGAP5, ZNF70, DDX5, VCF2, PWWP2B, KCTD1, ACTMAP, RAD51-AS1, TEN1-CDK3, ZDHHC24, ZNF580, TSHZ1,
SPHAR, XPOT, ARHGAP27P1, IRF2BP2, APH1A, ZNF251, MIR2110, WDR24, MARVELD2, CASKIN1, APOBR, KRT10-AS1, NBPF12, TENT5C, PRRC2B

Low expression (159):
PSMD13, NUS1, SSB, RSU1, HAT1, PHF5A, ACOT9, MAGOH, YBEY, PRORSD1P, SMYD3, POLR2F, LOC100130691, PPIE, ANKAR, CHID1, ASNSD1, TSLIG1, OSBPL9, ARID5A, C2, ANP32CP, NOSIP, ACER3, HDAC1,
SARNP, SELENOF, TRIT1, MRPL47, WDR12, EEF1G, RWDD1, SIRAL1, ODC1, YBX1, PDCL3, CATSPERH, TMEM131L, CDC14A, U2AF1, HDAC2, SPATA31H1, TRIM54, POLR2G, LOC100507634, PPP1R15A, TMEM126B, NPM3, PAK1IP1, CORO1C,
PSMG1, ZBTB12, SCARNA17, DERL2, PFDN4, UQCC1, PTGDR2, PFDN6, SEC61G, SSBP1, LOC100506804, SNRPG, SLC2A9, ACTG1, PIN4P1, MROH7-TTC4, SF3B6, NFU1, UBE2E3, AGPS, TRMT112, NRAS, SF3A3, SDHAF3, SLC6A6,
RIC8A, MTMR2, TTC4, EED, SDHAF2, ZKSCAN8P1, ARL2-SNX15, SPAG7, HLA-G, RPLP2, AFG2A, E2F3, GDF11, EBNA1BP2, UTP11, RPS19BP1, GPR19, PLEKHM3, CLP1, COPS3, TMEM258, UXS1, XRCC5, CCDC86, POLE4,
DR1, GLMN, PANX1, VOPP1, FKBP1A, DUSP11, TPRKB, TALDO1, ETV5, ZNRD2, KIF17, HLA-A, COLEC11, XRCC6, ARPC2, RUVBL2, WDR75, MRPS18C, PRPF19, SSRP1, RAB30-DT, SZRD1, TUBA1A, G3BP1, OSBPL8,
YOD1, BCAS2, EIF3I, KTI12, CCDC34, NECAP2, MIR611, MIR1292, FCHSD2, ELP5, RUVBL1, FEN1, QDPR, GTF2B, RBX1, DDIAS, FOXRED1, VIL1, NDUFB3, RPF1, CTPS1, RBM7, CCNYL1, CEND1, TBPL1,
INTS4, LOC648987, RHEBL1, LOC100506302, FAU, WRAP53, PTBP2, AGBL2, EIF3IP1
